esophageal carcinoma
Homo sapiens, PTMsigDB

Category: disease-associated sites curated by PhosphoSitePlus

Proteins with sites that go up (7):
- ANXA2 (annexin A2): Y24 up; PMID 30081903
- GLI1 (GLI family zinc finger 1): S84 up; PMID 22439934
- P62805: R3-m2 up
- P68431: K18-ac up
- PDK1 (pyruvate dehydrogenase kinase 1): T338 up; PMID 31578148
- PGK1 (phosphoglycerate kinase 1): S203 up; PMID 31578148
- STAT3 (signal transducer and activator of transcription 3): Y705 up; PMID 33986510
